Organism: Danio rerio
Source: FishEnrichr library GO Biological Process 2018
Set type: genes annotated to a Gene Ontology biological process

Genes (15):
bace2, csf1ra, gja5b, igsf11, kcnj13, kita, lmln, loxl2a, loxl2b, ltk, psenen, ptp4a3a, robo4, si:ch211-251p5, slc24a5

Gene set: epithelial cell migration (GO:0010631)
